hoxb1
Homo sapiens, Harmonizome dataset GeneRIF Biological Term Annotations

homeobox B1. This gene belongs to the homeobox family of genes. The homeobox genes encode a highly conserved family of transcription factors that play an important role in morphogenesis in all multicellular organisms. Mammals possess four similar homeobox gene clusters, HOXA, HOXB, HOXC and HOXD, located on different chromosomes, consisting of 9 to 11 genes arranged in tandem. This gene is one of several homeobox HOXB genes located in a cluster on chromosome 17. [provided by RefSeq, Jul 2008] (NCBI Entrez Gene Database, 3211)

Set type: biological term
Association: gene-biological term associations from literature-supported statements describing functions of genes
Measurement: association by literature curation

Genes (3):
- HOXB1 (homeobox B1)
- PAX6 (paired box 6)
- HOXA1 (homeobox A1)
